# microtubule minus-end

Organism: Candida albicans SC5314
Source: Gene Ontology annotations
Aspect: cellular component
Evidence codes: IEA electronic annotation

The end of a microtubule that does not preferentially grow (polymerize).

Genes annotated directly (1):
- KAR3 (Kar3p): located in, IEA

Identifier: GO:0036449
Synonyms: microtubule minus end
Parent terms: is a microtubule end
